protein N-terminal-serine acetyltransferase activity
Bos taurus, Gene Ontology annotations

Catalysis of the reaction: acetyl-CoA + N-terminal L-seryl-[protein] = CoA + H+ + N-terminal Nalpha-acetyl-L-seryl-[protein].

Identifier: GO:1990189
Synonyms: peptide-serine-alpha-N-acetyltransferase activity
Parent terms: is a protein-N-terminal amino-acid acetyltransferase activity
Aspect: molecular function
Evidence codes: IEA electronic annotation; ISS sequence or structural similarity

Genes annotated directly (2):
- NAA10 (N-alpha-acetyltransferase 10, NatA catalytic subunit): enables, ISS; IEA
- NAA40 (N-alpha-acetyltransferase 40, NatD catalytic subunit): enables, IEA
